Monocyte Bone Marrow Mouse
Mus musculus, Enrichr library CellMarker 2024

Set type: marker genes of a cell type
Resource: http://bio-bigdata.hrbmu.edu.cn/CellMarker/

Genes (69):
- Mefv (Mediterranean fever)
- Phb2 (prohibitin 2)
- Hp (haptoglobin)
- Ctss (cathepsin S)
- S100a4 (S100 calcium binding protein A4)
- Mki67 (antigen identified by monoclonal antibody Ki 67)
- Zfpm1 (zinc finger protein, multitype 1)
- Rgs10 (regulator of G-protein signalling 10)
- NR1I4
- Mbd2 (methyl-CpG binding domain protein 2)
- E2f4 (E2F transcription factor 4)
- Slpi (secretory leukocyte peptidase inhibitor)
- Csf1r (colony stimulating factor 1 receptor)
- Ccl22 (C-C motif chemokine ligand 22)
- F13a1 (coagulation factor XIII, A1 subunit)
- Gsr (glutathione reductase)
- Gata2 (GATA binding protein 2)
- Clec7a (C-type lectin domain family 7, member a)
- F5 (coagulation factor V)
- Itgam (integrin alpha M)
- Ly86 (lymphocyte antigen 86)
- Rin2 (Ras and Rab interactor 2)
- Ctsc (cathepsin C)
- Cd74 (CD74 antigen (invariant polypeptide of major histocompatibility complex, class II antigen-associated))
- Cebpb (CCAAT/enhancer binding protein beta)
- Phf10 (PHD finger protein 10)
- Sell (selectin, lymphocyte)
- Emilin2 (elastin microfibril interfacer 2)
- Hpse (heparanase)
- Cited4 (Cbp/p300-interacting transactivator, with Glu/Asp-rich carboxy-terminal domain, 4)
- Plcb1 (phospholipase C, beta 1)
- Ifit1 (interferon-induced protein with tetratricopeptide repeats 1)
- Il1b (interleukin 1 beta)
- Emb (embigin)
- Ccr2 (C-C motif chemokine receptor 2)
- Papss2 (3'-phosphoadenosine 5'-phosphosulfate synthase 2)
- Cxcl2 (C-X-C motif chemokine ligand 2)
- Tgfbi (transforming growth factor, beta induced)
- Klf1 (Kruppel-like transcription factor 1 (erythroid))
- Mfsd1 (major facilitator superfamily domain containing 1)
- Tmem258 (transmembrane protein 258)
- Psma2 (proteasome subunit alpha 2)
- Cxcl1 (C-X-C motif chemokine ligand 1)
- Cxcl3 (C-X-C motif chemokine ligand 3)
- Tifab (TRAF-interacting protein with forkhead-associated domain, family member B)
- Lgals1 (lectin, galactose binding, soluble 1)
- Gfi1b (growth factor independent 1B)
- Ccr1 (C-C motif chemokine receptor 1)
- Klf4 (Kruppel-like transcription factor 4 (gut))
- Slc25a16 (solute carrier family 25 (mitochondrial carrier, Graves disease autoantigen), member 16)
- Il6 (interleukin 6)
- Ctsd (cathepsin D)
- F10 (coagulation factor X)
- Hmgb3 (high mobility group box 3)
- Cmpk2 (cytidine/uridine monophosphate kinase 2)
- C3 (complement component 3)
- S100a10 (S100 calcium binding protein A10 (calpactin))
- Tcf3 (transcription factor 3)
- Gria3 (glutamate receptor, ionotropic, AMPA3 (alpha 3))
- Cxcr4 (C-X-C motif chemokine receptor 4)
- C1galt1c1 (C1GALT1-specific chaperone 1)
- Ly6e (lymphocyte antigen 6 family member E)
- Gata1 (GATA binding protein 1)
- Glipr1 (GLI pathogenesis related 1)
- Prdx4 (peroxiredoxin 4)
- Ptgs2 (prostaglandin-endoperoxide synthase 2)
- Tnf (tumor necrosis factor)
- Tfec (transcription factor EC)
- Trem2 (triggering receptor expressed on myeloid cells 2)
